Organism: Drosophila melanogaster
Source: Gene Ontology annotations
Aspect: biological process
Evidence codes: IGI genetic interaction; IMP mutant phenotype

Genes annotated directly (2):
- ttk (tramtrack): involved in, IGI with sv PMID:19406115; IMP PMID:19406115
- sv (shaven): involved in, IGI with ttk PMID:19406115; IMP PMID:19406115

Further genes annotated to more specific terms (3):
- chn (charlatan)
- S6kII (Ribosomal protein S6 kinase II)
- Su(H) (Suppressor of Hairless)

GO term: regulation of compound eye cone cell fate specification
Any process that mediates the specification of a cell into a compound eye cone cell.
Identifier: GO:0042682
Parent terms: is a regulation of cell fate specification
Regulates: regulates compound eye cone cell fate specification
Child terms with annotated genes: negative regulation of compound eye cone cell fate specification (3)
